Organism: Homo sapiens
Source: SMPDB, Enrichment Map gene sets

Genes (37):
- ADA (adenosine deaminase)
- ADCY2 (adenylate cyclase 2)
- ADSL (adenylosuccinate lyase)
- ADSS2 (adenylosuccinate synthase 2)
- AK1 (adenylate kinase 1)
- AMPD1 (adenosine monophosphate deaminase 1)
- APRT (adenine phosphoribosyltransferase)
- ATAD1 (ATPase family AAA domain containing 1)
- ATIC (5-aminoimidazole-4-carboxamide ribonucleotide formyltransferase/IMP cyclohydrolase)
- DGUOK (deoxyguanosine kinase)
- ENTPD5 (ectonucleoside triphosphate diphosphohydrolase 5)
- ENTPD8 (ectonucleoside triphosphate diphosphohydrolase 8)
- GART (phosphoribosylglycinamide formyltransferase, phosphoribosylglycinamide synthetase, phosphoribosylaminoimidazole synthetase)
- GDA (guanine deaminase)
- GMPR (guanosine monophosphate reductase)
- GMPS (guanosine monophosphate synthase)
- GUCY1A2 (guanylate cyclase 1 soluble subunit alpha 2)
- GUCY1B1 (guanylate cyclase 1 soluble subunit beta 1)
- GUK1 (guanylate kinase 1)
- HPRT1 (hypoxanthine phosphoribosyltransferase 1)
- IMPDH1 (inosine monophosphate dehydrogenase 1)
- ITPA (inosine triphosphatase)
- NME6 (NME/NM23 nucleoside diphosphate kinase 6)
- NT5C2 (5'-nucleotidase, cytosolic II)
- NUDT2 (nudix hydrolase 2)
- NUDT5 (nudix hydrolase 5)
- PAICS (phosphoribosylaminoimidazole carboxylase and phosphoribosylaminoimidazolesuccinocarboxamide synthase)
- PDE10A (phosphodiesterase 10A)
- PDE4D (phosphodiesterase 4D)
- PFAS (phosphoribosylformylglycinamidine synthase)
- PNP (purine nucleoside phosphorylase)
- PPAT (phosphoribosyl pyrophosphate amidotransferase)
- PRPS1L1 (phosphoribosyl pyrophosphate synthetase 1 like 1)
- RRM1 (ribonucleotide reductase catalytic subunit M1)
- RRM2 (ribonucleotide reductase regulatory subunit M2)
- TXN (thioredoxin)
- XDH (xanthine dehydrogenase)

Pathway: Molybdenum Cofactor Deficiency
Identifier: SMP0000203
